# FKBP6

Organism: Homo sapiens
Source: Enrichr library BioPlex 2017
Set type: proteins that physically interact with the named protein or belong to its complex
Resource: http://bioplex.hms.harvard.edu/

Genes (20):
- CDC37L1 (cell division cycle 37 like 1, HSP90 cochaperone)
- PDE4A (phosphodiesterase 4A)
- ACOX3 (acyl-CoA oxidase 3, pristanoyl)
- CCDC88A (coiled-coil and HOOK domain protein 88A)
- AGAP3 (ArfGAP with GTPase domain, ankyrin repeat and PH domain 3)
- EEF2K (eukaryotic elongation factor 2 kinase)
- PPIL2 (peptidylprolyl isomerase like 2)
- SIPA1L1 (signal induced proliferation associated 1 like 1)
- IK (IK cytokine)
- UBE3D (ubiquitin protein ligase E3D)
- PRMT3 (protein arginine methyltransferase 3)
- SIRAL1 (SIR2 antiphage like 1)
- WDCP (WD repeat and coiled coil containing)
- PPP1R12A (protein phosphatase 1 regulatory subunit 12A)
- OSBP (oxysterol binding protein)
- TBL1XR1 (TBL1X/Y related 1)
- USP19 (ubiquitin specific peptidase 19)
- PPP1R12B (protein phosphatase 1 regulatory subunit 12B)
- HSP90AA5P (heat shock protein 90 alpha family class A member 5, pseudogene)
- TBL1X (transducin beta like 1 X-linked)
